microRNA set: NONHSAG012320
Species: Homo sapiens
Database: miEAA, NPInter mature

microRNAs (3):
hsa-miR-374c-5p, hsa-miR-486-3p, hsa-miR-655-3p
